QL-XI-92
Homo sapiens, KEA3, KinomeScan library

Content: kinases bound by a drug in KINOMEscan assays

Kinases bound (22):
- EPHA8 (EPH receptor A8)
- KIT (KIT proto-oncogene, receptor tyrosine kinase)
- EPHA2 (EPH receptor A2)
- BRAF (B-Raf proto-oncogene, serine/threonine kinase)
- EPHA4 (EPH receptor A4)
- MAP3K20 (mitogen-activated protein kinase kinase kinase 20)
- MK11
- ABL1 (ABL proto-oncogene 1, non-receptor tyrosine kinase)
- MK14
- FRK (fyn related Src family tyrosine kinase)
- LCK (LCK proto-oncogene, Src family tyrosine kinase)
- DDR2 (discoidin domain receptor tyrosine kinase 2)
- ABL2 (ABL proto-oncogene 2, non-receptor tyrosine kinase)
- PGFRB
- YES1 (YES proto-oncogene 1, Src family tyrosine kinase)
- EPHA3 (EPH receptor A3)
- PGFRA
- SRC (SRC proto-oncogene, non-receptor tyrosine kinase)
- LYN (LYN proto-oncogene, Src family tyrosine kinase)
- CSF1R (colony stimulating factor 1 receptor)
- RAF1 (Raf-1 proto-oncogene, serine/threonine kinase)
- DDR1 (discoidin domain receptor tyrosine kinase 1)
